Gene list: prostaglandin biosynthetic process (GO:0001516)
Species: Danio rerio
Database: FishEnrichr library GO Biological Process GeneRIF Predicted zscore
Set type: genes predicted for the term from their co-expression with genes already linked to it

Genes (70):
- npas4l (neuronal PAS domain protein 4 like)
- mespaa (mesoderm posterior aa)
- spred2b (sprouty related EVH1 domain containing 2b)
- sim1a (SIM bHLH transcription factor 1a)
- lef1 (lymphoid enhancer binding factor 1)
- vegfaa (vascular endothelial growth factor Aa)
- ntn1a (netrin 1a)
- ly86 (lymphocyte antigen 86)
- egfra (epidermal growth factor receptor a (erythroblastic leukemia viral (v-erb-b) oncogene homolog, avian))
- tll1 (tolloid-like 1)
- mboat4 (membrane bound O-acyltransferase domain containing 4)
- tcf21 (transcription factor 21)
- slc4a1b (solute carrier family 4 member 1b (Diego blood group))
- tfpi2 (tissue factor pathway inhibitor 2)
- kif3a (kinesin family member 3A)
- ndr2 (nodal-related 2)
- nphs1 (NPHS1 adhesion molecule, nephrin)
- ghra (growth hormone receptor a)
- egr1 (early growth response 1)
- fosl2 (FOS like 2, AP-1 transcription factor subunit)
- fgf23 (fibroblast growth factor 23)
- musk (muscle, skeletal, receptor tyrosine kinase)
- fosab (Fos proto-oncogene, AP-1 transcription factor subunit b)
- npas4a (neuronal PAS domain protein 4a)
- cyp11a1.2 (cytochrome P450 family 11 subfamily A member 1, tandem duplicate 2)
- ifng1r (interferon gamma related)
- il4r.1 (interleukin 4 receptor, tandem duplicate 1)
- vegfd (vascular endothelial growth factor D)
- crispld2 (cysteine rich secretory protein LCCL domain containing 2)
- dmrt1 (doublesex and mab-3 related transcription factor 1)
- zic3 (zic family member 3 heterotaxy 1 (odd-paired homolog, Drosophila))
- elovl4a (ELOVL fatty acid elongase 4a)
- aplnra (apelin receptor a)
- gdnfa (glial cell derived neurotrophic factor a)
- ptgdsb.1 (prostaglandin D2 synthase b, tandem duplicate 1)
- ddit3 (DNA damage inducible transcript 3)
- cldnb (claudin b)
- hsp90aa1.2 (heat shock protein 90 alpha family class A member 1, tandem duplicate 2)
- jdp2b (Jun dimerization protein 2b)
- dnaaf11 (dynein axonemal assembly factor 11)
- gsdf (gonadal somatic cell derived factor)
- notum2 (notum pectinacetylesterase 2)
- cxcl18b (chemokine (C-X-C motif) ligand 18b)
- pth4 (parathyroid hormone 4)
- tshz3b (teashirt zinc finger homeobox 3b)
- trib3 (tribbles pseudokinase 3)
- smad7 (SMAD family member 7)
- nr5a1a (nuclear receptor subfamily 5, group A, member 1a)
- crb3a (crumbs cell polarity complex component 3a)
- prok2 (prokineticin 2)
- prdm1a (PR domain containing 1a, with ZNF domain)
- fgf1a (fibroblast growth factor 1a)
- klf2b (KLF transcription factor 2b)
- hsp70.3 (heat shock cognate 70-kd protein, tandem duplicate 3)
- aicda (activation induced cytidine deaminase)
- gadd45ba (growth arrest and DNA damage inducible beta a)
- avpr1ab (arginine vasopressin receptor 1Ab)
- myod1 (myogenic differentiation 1)
- tgfb1a (transforming growth factor, beta 1a)
- mtf1 (metal-regulatory transcription factor 1)
- gcgrb (glucagon receptor b)
- twsg1a (twisted gastrulation BMP signaling modulator 1a)
- sdc4 (syndecan 4)
- tmem41b (transmembrane protein 41B)
- socs3a (suppressor of cytokine signaling 3a)
- asic1a (acid sensing ion channel subunit 1a)
- pcdh15a (protocadherin-related 15a)
- smad3a (SMAD family member 3a)
- scube1 (signal peptide, CUB domain, EGF-like 1)
- mul2 (mitochondrial E3 ubiquitin protein ligase 2)
